# abnormal urine homeostasis

Organism: Mus musculus
Source: Mouse Genome Informatics, Mammalian Phenotype annotations of single-gene genotypes
Further genes annotated only to more specific terms: 375

anomaly in the processes involved in the maintenance of an internal equilibrium of the various chemical or protein components of the urine

Genes whose perturbation gives this phenotype (101):
- Acad8 (acyl-Coenzyme A dehydrogenase family, member 8): Acad8<m1Ytc>/Acad8<m1Ytc> PMID:21659959
- Ace (angiotensin I converting enzyme): Ace<tm1Keb>/Ace<tm1Keb> PMID:8642790
- Adipoq (adiponectin, C1Q and collagen domain containing): Adipoq<tm1Ish>/Adipoq<tm1Ish> PMID:23684624
- Afmid (arylformamidase): Afmid<tm1b(EUCOMM)Wtsi>/Afmid<tm1b(EUCOMM)Wtsi> PMID:26432886
- Aga (aspartylglucosaminidase): Aga<tm1Vk>/Aga<tm1Vk> PMID:10657992
- Agtr2 (angiotensin II receptor, type 2): Agtr2<tm1Tin>/Y PMID:10620200; Agtr2<tm1Tin>/Agtr2<tm1Tin> PMID:10620200
- Aprt (adenine phosphoribosyl transferase): Aprt<tm1Dwm>/Aprt<tm1Dwm> PMID:8864750
- Aqp2 (aquaporin 2): Aqp2<cph>/Aqp2<cph> PMID:16641094
- Atp6v0a4 (ATPase, H+ transporting, lysosomal V0 subunit A4): Atp6v0a4<tm1.1Fekf>/Atp6v0a4<tm1.1Fekf> PMID:22872862
- Bhmt (betaine-homocysteine methyltransferase): Bhmt<tm1.2Zei>/Bhmt<tm1.2Zei> PMID:21878621
- Btd (biotinidase): Btd<tm1Bwol>/Btd<tm1Bwol> PMID:21051254
- Calca (calcitonin/calcitonin-related polypeptide, alpha): Calca<tm1Rfg>/Calca<tm1Rfg> PMID:12488435
- Cd63 (CD63 antigen): Cd63<tm1Psa>/Cd63<tm1Psa> PMID:19075008
- Cebpd (CCAAT/enhancer binding protein delta): Cebpd<tm1Pfj>/Cebpd<tm1Pfj> PMID:16873376; Cebpd<tm1Pfj>/Cebpd<+> PMID:16873376
- chohr3: chohr3/chohr3 PMID:15342683
- Clcnkb (chloride channel, voltage-sensitive Kb): Clcnkb<tm1.1Doel>/Clcnkb<tm1.1Doel> PMID:27335120
- Cldn17 (claudin 17): Cldn17<em#Prso>/Cldn17<em#Prso> PMID:35681477
- Cldn7 (claudin 7): Cldn7<tm1Yche>/Cldn7<tm1Yche> PMID:19759267
- Cltrn (collectrin, amino acid transport regulator): Cltrn<tm1Thu>/Y PMID:19246514
- cri (cribriform degeneration): cri/cri
- Ctbs (chitobiase): Ctbs<tm1Tbec>/Ctbs<tm1Tbec> PMID:22465033
- Cyp4f14 (cytochrome P450, family 4, subfamily f, polypeptide 14): Cyp4f14<tm1Rspk>/Cyp4f14<tm1Rspk> PMID:22665481
- Dio1 (deiodinase, iodothyronine, type I): Dio1<tm1Vag>/Dio1<tm1Vag> PMID:16223863
- Dio2 (deiodinase, iodothyronine, type II): Dio2<tm1Vag>/Dio2<tm1Vag> PMID:16223863
- Eci1 (enoyl-Coenzyme A delta isomerase 1): Eci1<tm1Wst>/Eci1<tm1Wst> PMID:11916962
- Ethe1 (ethylmalonic encephalopathy 1): Ethe1<tm1.1Zev>/Ethe1<tm1.1Zev> PMID:19136963
- Fah (fumarylacetoacetate hydrolase): Fah<1R>/Fah<1R> PMID:10224267; Fah<2R>/Fah<2R> PMID:10224267
- Fn3k (fructosamine 3 kinase): Fn3k<tm1Mvdc>/Fn3k<tm1Mvdc> PMID:16819943
- Fuca1 (fucosidase, alpha-L- 1, tissue): Fuca1<tm1Tlub>/Fuca1<tm1Tlub> PMID:27491075
- Gprc6a (G protein-coupled receptor, family C, group 6, member A): Gprc6a<tm1Ldq>/Gprc6a<tm1Ldq> PMID:19050760
- Grhpr (glyoxylate reductase/hydroxypyruvate reductase): Grhpr<Gt(OST383093)Lex>/Grhpr<Gt(OST383093)Lex> PMID:22189945
- Guca2b (guanylate cyclase activator 2b): Guca2b<tm1Lorz>/Guca2b<tm1Lorz> PMID:14561709
- Hadh (hydroxyacyl-Coenzyme A dehydrogenase): Hadh<Gt(RRM279)Byg>/Hadh<Gt(RRM279)Byg> PMID:21990309
- Hadha (hydroxyacyl-CoA dehydrogenase trifunctional multienzyme complex subunit alpha): Hadha<tm1Jib>/Hadha<tm1Jib> PMID:11390422
- Hmbs (hydroxymethylbilane synthase): Hmbs<tm2Uam>/Hmbs<tm3Uam> PMID:30615115; Hmbs<tm1.1Rjde>/Hmbs<tm1.1Rjde> PMID:30615115
- Hnf1a (HNF1 homeobox A): Hnf1a<tm1Mya>/Hnf1a<tm1Mya> PMID:8598044; Hnf1a<tm2Mya>/Hnf1a<tm2Mya> PMID:8598044
- Hoga1 (4-hydroxy-2-oxoglutarate aldolase 1): Hoga1<tm2a(KOMP)Wtsi>/Hoga1<tm2a(KOMP)Wtsi> PMID:26428388
- Hpd (4-hydroxyphenylpyruvic acid dioxygenase): Hpd<hty>/Hpd<hty> PMID:2014797
- Hps1 (HPS1, biogenesis of lysosomal organelles complex 3 subunit 1): Hps1<ep>/Hps1<ep> PMID:115747
- Hps5 (HPS5, biogenesis of lysosomal organelles complex 2 subunit 2): Hps5<ru2-J>/Hps5<ru2-J> PMID:6776948
- Ifng (interferon gamma): Ifng<tm1Ts>/Ifng<tm1Ts> PMID:10438967
- Kcnj1 (potassium inwardly-rectifying channel, subfamily J, member 1): Kcnj1<tm1Ges>/Kcnj1<tm1Ges> PMID:12122007
- Lep (leptin): Lep<ob>/Lep<ob> PMID:1382044
- Lmna (lamin A): Lmna<tm2.1Gbon>/Lmna<tm2.1Gbon> PMID:22090424
- Lrp2 (low density lipoprotein receptor-related protein 2): Lrp2<tm1Her>/Lrp2<tm1Her> PMID:10514418
- M6pr (mannose-6-phosphate receptor, cation dependent): M6pr<tm1Hlk>/M6pr<tm1Hlk> PMID:8262065
- Man2b1 (mannosidase 2, alpha B1): Man2b1<tm1Psa>/Man2b1<tm1Psa> PMID:10400983
- Maob (monoamine oxidase B): Maob<tm1Shih>/Maob<tm1Shih> PMID:9326944
- Mep1b (meprin 1 beta): Mep1b<tm1Bond>/Mep1b<tm1Bond> PMID:18172000
- Mocs1 (molybdenum cofactor synthesis 1): Mocs1<tm1Jre>/Mocs1<tm1Jre> PMID:12471057
- Myo1e (myosin IE): Myo1e<tm1.1Flv>/Myo1e<tm1.1Flv> PMID:19005011
- Ncoa1 (nuclear receptor coactivator 1): Ncoa1<tm1.1Hkaw>/Ncoa1<tm1.1Hkaw> PMID:15312245
- Neu1 (neuraminidase 1): Neu1<tm1Adz>/Neu1<tm1Adz> PMID:12023988
- Npl (N-acetylneuraminate pyruvate lyase): Npl<em1Avps>/Npl<em1Avps> PMID:37390204; Npl<em2Avps>/Npl<em2Avps> PMID:37390204
- Pah (phenylalanine hydroxylase): Pah<enu2>/Pah<enu2> PMID:8375656; Pah<enu3>/Pah<enu3> PMID:8375656
- Pepd (peptidase D): Pepd<dal>/Pepd<dal>
- Ppox (protoporphyrinogen oxidase): Ppox<tm1Had>/Ppox<+> PMID:11929050; Ppox<tm1.1Had>/Ppox<+> PMID:11929050
- Prkar1a (protein kinase, cAMP dependent regulatory, type I, alpha): Prkar1a<tm1.1Geno>/Prkar1a<+> PMID:27589370
- Prodh2 (proline dehydrogenase (oxidase) 2): Prodh2<em1Jkni>/Prodh2<em1Jkni> PMID:31821850
- Psap (prosaposin): Psap<tm2Ggb>/Psap<tm2Ggb> PMID:18480170
- Ptgs1 (prostaglandin-endoperoxide synthase 1): Ptgs1<tm1Unc>/Ptgs1<tm1Unc> PMID:15883230
- Ptgs2 (prostaglandin-endoperoxide synthase 2): Ptgs2<tm3Fun>/Ptgs2<tm3Fun> PMID:19357295
- Pxmp2 (peroxisomal membrane protein 2): Pxmp2<tm1Jkh>/Pxmp2<tm1Jkh> PMID:19352492
- Ren1 (renin 1 structural): Ren1<tm1Tkh>/Ren1<tm1Tkh> PMID:15563565
- Renbp (renin binding protein): Renbp<tm1Csch>/Renbp<tm1Csch> PMID:10809771
- Rrm2b (ribonucleotide reductase M2 B (TP53 inducible)): Rrm2b<Gt(OST85254)Lex>/Rrm2b<Gt(OST85254)Lex> PMID:15723268
- sar (sarcosinemia autosomal recessive): sar/sar PMID:1372986
- Scnn1b (sodium channel, nonvoltage-gated 1 beta): Scnn1b<tm1Wsh>/Scnn1b<tm1Wsh> PMID:9990092
- Shpk (sedoheptulokinase): Shpk<em1(IMPC)Mbp>/Shpk<em1(IMPC)Mbp> PMID:34823997; Shpk<em1Scher>/Shpk<em1Scher> PMID:34823997
- Siglec15 (sialic acid binding Ig-like lectin 15): Siglec15<tm1Yohi>/Siglec15<tm1Yohi> PMID:23238125
- Slc10a1 (solute carrier family 10 (sodium/bile acid cotransporter family), member 1): Slc10a1<tm1Tac>/Slc10a1<tm1Tac> PMID:25641256
- Slc12a1 (solute carrier family 12, member 1): Slc12a1<urehr3>/Slc12a1<urehr3> PMID:20219826
- Slc13a2 (solute carrier family 13 (sodium-dependent dicarboxylate transporter), member 2): Slc13a2<tm1Smch>/Slc13a2<tm1Smch> PMID:17410095
- Slc14a1 (solute carrier family 14 (urea transporter), member 1): Slc14a1<tm1Ask>/Slc14a1<tm1Ask> PMID:11792714
- Slc17a3 (solute carrier family 17 (sodium phosphate), member 3): Slc17a3<em1Araka>/Slc17a3<em1Araka> PMID:38641061
- Slc22a12 (solute carrier family 22 (organic anion/cation transporter), member 12): Slc22a12<tm1Dgen>/Slc22a12<tm1Dgen> PMID:18270321
- Slc23a1 (solute carrier family 23 (nucleobase transporters), member 1): Slc23a1<tm1Mlev>/Slc23a1<+> PMID:20200446; Slc23a1<tm1Mlev>/Slc23a1<tm1Mlev> PMID:20200446
- Slc25a13 (solute carrier family 25 (mitochondrial carrier, adenine nucleotide translocator), member 13): Slc25a13<tm1Lct>/Slc25a13<tm1Lct> PMID:14701727
- Slc26a6 (solute carrier family 26, member 6): Slc26a6<tm1Psar>/Slc26a6<tm1Psar> PMID:16532010
- Slc34a1 (solute carrier family 34 (sodium phosphate), member 1): Slc34a1<tm1Hten>/Slc34a1<tm1Hten> PMID:19570882
- Slc4a1 (solute carrier family 4 (anion exchanger), member 1): Slc4a1<tm1Llp>/Slc4a1<tm1Llp> PMID:17409310
- Slc4a11 (solute carrier family 4, sodium bicarbonate transporter-like, member 11): Slc4a11<tm1.1Jrcy>/Slc4a11<tm1.1Jrcy> PMID:23942972
- Slc4a4 (solute carrier family 4 (anion exchanger), member 4): Slc4a4<tm1.1Slin>/Slc4a4<tm1.1Slin> PMID:21228764
- Slc4a5 (solute carrier family 4, sodium bicarbonate cotransporter, member 5): Slc4a5<tm1.1Boet>/Slc4a5<tm1.1Boet> PMID:22082831
- Slc5a10 (solute carrier family 5 (sodium/glucose cotransporter), member 10): Slc5a10<tm1Csk>/Slc5a10<tm1Csk> PMID:23451068
- Slc5a2 (solute carrier family 5 (sodium/glucose cotransporter), member 2): Slc5a2<tm1Lex>/Slc5a2<tm1Lex> PMID:23149623
- Slc5a8 (solute carrier family 5 (iodide transporter), member 8): Slc5a8<tm1.1Boet>/Slc5a8<tm1.1Boet> PMID:18562324
- Slc6a19 (solute carrier family 6 (neurotransmitter transporter), member 19): Slc6a19<bucp>/Slc6a19<bucp>
- Slco1a1 (solute carrier organic anion transporter family, member 1a1): Slco1a1<tm1Dgen>/Slco1a1<tm1Dgen> PMID:21561886
- Slco1a4 (solute carrier organic anion transporter family, member 1a4): Slco1a4<tm1Dgen>/Slco1a4<tm1Dgen> PMID:21561886
- Slco2a1 (solute carrier organic anion transporter family, member 2a1): Slco2a1<tm1.2Vsch>/Slco2a1<tm1.2Vsch> PMID:20083684
- Socs2 (suppressor of cytokine signaling 2): Socs2<tm1Wehi>/Socs2<tm1Wehi> PMID:10890450
- Sod2 (superoxide dismutase 2, mitochondrial): Sod2<tm1Cje>/Sod2<tm1Cje> PMID:11677043
- Trpv1 (transient receptor potential cation channel, subfamily V, member 1): Trpv1<tm1Jul>/Trpv1<tm1Jul> PMID:19794112
- Umod (uromodulin): Umod<tm1Kuma>/Umod<tm1Kuma> PMID:24324041; Umod<urehr4>/Umod<urehr4> PMID:19692485; Umod<tm1Xrw>/Umod<tm1Xrw> PMID:17898038
- Uox (urate oxidase): Uox<in>/Uox<in> PMID:11474184
- Upk2 (uroplakin 2): Upk2<tm1Tsun>/Upk2<tm1Tsun> PMID:15611339
- Vav3 (vav guanine nucleotide exchange factor 3): Vav3<tm1Xrb>/Vav3<tm1Xrb> PMID:16767097
- Vdr (vitamin D (1,25-dihydroxyvitamin D3) receptor): Vdr<tm1.1Gcm>/Vdr<tm1.1Gcm> PMID:14584880
- Wnk1 (WNK lysine deficient protein kinase 1): Wnk1<tm1.1Juha>/Wnk1<tm1.1Juha> PMID:20921400
- Wnk4 (WNK lysine deficient protein kinase 4): Wnk4<tm1Pfi>/Wnk4<tm1Pfi> PMID:22550170

Identifier: MP:0009643
Synonyms: abnormal urinalysis; abnormal urine chemistry
Parent terms: is a abnormal homeostasis; is a abnormal renal/urinary system physiology
Child terms with annotated genes: hemosiderinuria (1); abnormal urine glucose level (38); abnormal urine enzyme level (2); abnormal urine phosphate level (18); abnormal urine calcium level (31); abnormal urine osmolality (64); abnormal urine color (14); abnormal urine potassium level (36); hematuria (18); abnormal urine organic anion level (10); abnormal urine organic cation level (1); abnormal urine sodium level (53); abnormal urine protein level (177); abnormal urine pH (25); abnormal urine sulfate level (2); crystalluria (10); abnormal urine uric acid level (20); aciduria (53); leukocyturia (3); pyuria (1); abnormal urine magnesium level (32); abnormal urine chloride ion level (20); abnormal urine urea nitrogen level (13); abnormal urine amino acid level (57); abnormal urine glycosaminoglycan level (6); abnormal urine nucleotide level (4); abnormal urine nucleoside level (4); abnormal urine catecholamine level (9); abnormal urine deoxycorticosterone level (1); abnormal urine insulin level (1); abnormal urine prostaglandin level (5); abnormal urine ammonia level (6); abnormal urine nitrite level (5); increased urine selenium level (1); abnormal urine glycerol level (2); abnormal urine xanthine level (4); abnormal urine hypoxanthine level (3)
